# protein/peptide modification: increased (vanillin)

Organism: Saccharomyces cerevisiae S288C
Source: Saccharomyces Genome Database phenotype annotations

Genes whose perturbation gives this phenotype (1):
- SAP1 (putative AAA family ATPase SAP1): null, classical genetics, earlier and more robust phosphorylation-mediated activation of Hog1p compared to wt under vanillin s PMID:40624440

Parent terms: is a protein/peptide modification: increased
